# autosomal dominant nonsyndromic deafness 87

Organism: Xenopus tropicalis
Source: Alliance of Genome Resources disease annotations
Evidence codes: IEA electronic annotation

An autosomal dominant nonsyndromic deafness characterized by prelingual profound sensorineural hearing loss with inner ear anomalies, including cochlear maldevelopment, absence of the osseous spiral lamina, and/or an enlarged vestibular aqueduct that has material basis in heterozygous mutation in the PI4KB gene on chromosome 1q21.

Associated genes (1):
- pi4kb (phosphatidylinositol 4-kinase, catalytic, beta): implicated via orthology, IEA based on PI4KB (Hsa)

Identifier: DOID:0070606
Synonyms: Deafness, autosomal dominant 87; DFNA87; PI4KB-RELATED CONDITION
Parent terms: is a autosomal dominant nonsyndromic deafness
